Regulator: Btbd11 (ankyrin repeat and BTB domain containing 3)
Species: Mus musculus
Database: RegNetwork

Targets (1):
- Dlg4 (discs large MAGUK scaffold protein 4)
